Organism: Homo sapiens
Source: miEAA, miRTarBase mature

microRNAs (30):
hsa-miR-138-1-3p hsa-miR-1827 hsa-miR-219b-3p hsa-miR-302f hsa-miR-3664-3p hsa-miR-3929 hsa-miR-4433a-3p hsa-miR-4478 hsa-miR-4635 hsa-miR-4649-3p hsa-miR-4668-3p hsa-miR-4695-5p hsa-miR-4722-5p hsa-miR-4768-3p hsa-miR-485-5p hsa-miR-510-5p hsa-miR-512-5p hsa-miR-5690 hsa-miR-665 hsa-miR-6780a-3p hsa-miR-6808-5p hsa-miR-6840-3p hsa-miR-6881-3p hsa-miR-6884-5p hsa-miR-6893-5p
hsa-miR-7111-3p hsa-miR-7160-5p hsa-miR-877-3p hsa-miR-9-5p hsa-miR-940

microRNA set: LPXN
